Organism: Homo sapiens
Source: Harmonizome dataset GO Cellular Component Annotations 2025
Set type: cellular component
Association: gene-cellular component associations from curated gene annotations
Measurement: association by literature curation

Genes (38):
- MYH11 (myosin heavy chain 11)
- MYH9 (myosin heavy chain 9)
- LTBP4 (latent transforming growth factor beta binding protein 4)
- TNK2 (tyrosine kinase non receptor 2)
- LTBP1 (latent transforming growth factor beta binding protein 1)
- MYO18A (myosin XVIIIA)
- MFAP4 (microfibril associated protein 4)
- FBLN5 (fibulin 5)
- CTPS2 (CTP synthase 2)
- MYH7B (myosin heavy chain 7B)
- SSNA1 (SS nuclear autoantigen 1)
- CTPS1 (CTP synthase 1)
- MYH3 (myosin heavy chain 3)
- MYH8 (myosin heavy chain 8)
- FBN2 (fibrillin 2)
- FBLN1 (fibulin 1)
- SNCA (synuclein alpha)
- MYH4 (myosin heavy chain 4)
- ODAM (odontogenic, ameloblast associated)
- MYH2 (myosin heavy chain 2)
- MYH15 (myosin heavy chain 15)
- MYH13 (myosin heavy chain 13)
- MYH7 (myosin heavy chain 7)
- ADAMTS10 (ADAM metallopeptidase with thrombospondin type 1 motif 10)
- EFEMP2 (EGF-like fibulin extracellular matrix protein 2)
- MFAP5 (microfibril associated protein 5)
- MYH14 (myosin heavy chain 14)
- ERLN (endoregulin)
- FBN1 (fibrillin 1)
- MYH1 (myosin heavy chain 1)
- MYO18B (myosin XVIIIB)
- MYH6 (myosin heavy chain 6)
- MFAP2 (microfibril associated protein 2)
- ADAMTSL5 (ADAMTS like 5)
- THSD4 (thrombospondin type 1 domain containing 4)
- MYH10 (myosin heavy chain 10)
- MFAP1 (microfibril associated protein 1)
- ACTG2 (actin gamma 2, smooth muscle)

Gene set: supramolecular fiber
Link: http://amigo.geneontology.org/amigo/term/GO:0099512
